# mdk

Organism: Homo sapiens
Source: Harmonizome dataset GeneRIF Biological Term Annotations
Set type: biological term
Association: gene-biological term associations from literature-supported statements describing functions of genes
Measurement: association by literature curation

midkine (neurite growth-promoting factor 2). This gene encodes a member of a small family of secreted growth factors that binds heparin and responds to retinoic acid. The encoded protein promotes cell growth, migration, and angiogenesis, in particular during tumorigenesis. This gene has been targeted as a therapeutic for a variety of different disorders. Alternatively spliced transcript variants encoding multiple isoforms have been observed. [provided by RefSeq, Jul 2012] (NCBI Entrez Gene Database, 4192)

Genes (6):
- COL1A1 (collagen type I alpha 1 chain)
- MEST (mesoderm specific transcript)
- MDK (midkine)
- ARMCX2 (armadillo repeat containing X-linked 2)
- MLH1 (mutL homolog 1)
- BMP4 (bone morphogenetic protein 4)
